# MTA2

Organism: Homo sapiens
Source: miEAA, miRTarBase mature

microRNAs (13):
hsa-miR-125b-2-3p, hsa-miR-365a-3p, hsa-miR-505-3p, hsa-miR-186-5p, hsa-miR-34a-5p, hsa-miR-335-5p, hsa-miR-615-3p, hsa-miR-661, hsa-miR-559, hsa-miR-222-3p, hsa-miR-146a-5p, hsa-miR-548a-3p, hsa-miR-423-3p
